# Urinary bladder cancer

Organism: Homo sapiens
Source: Enrichr library Jensen DISEASES
Set type: genes associated with a disease
Resource: http://diseases.jensenlab.org/

Genes (12):
- APOBEC3A (apolipoprotein B mRNA editing enzyme catalytic subunit 3A)
- CCNE1 (cyclin E1)
- CLPTM1L (CLPTM1 like)
- ENPEP (glutamyl aminopeptidase)
- MEOX2 (mesenchyme homeobox 2)
- MYC (MYC proto-oncogene, bHLH transcription factor)
- NAT2 (N-acetyltransferase 2)
- P3H2 (prolyl 3-hydroxylase 2)
- SLC14A1 (solute carrier family 14 member 1 (Kidd blood group))
- TACC3 (transforming acidic coiled-coil containing protein 3)
- UGT1A10 (UDP glucuronosyltransferase family 1 member A10)
- UGT1A8 (UDP glucuronosyltransferase family 1 member A8)
